Organism: Mus musculus
Source: miEAA, NPInter precursor

microRNAs (4):
mmu-mir-148a, mmu-mir-148b, mmu-mir-152, mmu-mir-34a

microRNA set: NONMMUG018088
